# PMC10361721-elife-83385-supp4.xlsx-Sheet1-CHCHD3 2 CHCHD3

Organism: Homo sapiens
Source: Enrichr library Rummagene transcription factors
Set type: gene sets mined from supplementary tables of open-access papers
Resource: https://rummagene.com/

Genes (13):
LARGE1, PLCL2, FARP1, NAA25, TTN, KALRN, SYNE1, MAPK8IP3, EP400, MYH6, HNRNPU, POLD1, PTPRQ

Study: PMC10361721
